# menaquinol-4 biosynthesis II

Organism: Homo sapiens
Source: Biocyc, Enrichment Map gene sets

Genes (1):
UBIAD1

Identifier: PWY-7998
